Gene list: 19489030-SuppTable4
Species: Homo sapiens
Database: Harmonizome dataset GeneSigDB Published Gene Signatures
Study: PMID:19489030
Link: http://genesigdb.org/genesigdb/signaturedetail.jsp?signatureId=19489030-SuppTable4
Set type: PubMedID
Association: gene-PubMedID associations by PubMedID of publication reporting gene signature
Measurement: association by data aggregation

Genes (149):
- ADM (adrenomedullin)
- ADRB2 (adrenoceptor beta 2)
- AGFG1 (ArfGAP with FG repeats 1)
- AGPS (alkylglycerone phosphate synthase)
- AIFM2 (AIF family member 2, ferroptosis suppressor)
- AK4 (adenylate kinase 4)
- AKR1C1 (aldo-keto reductase family 1 member C1)
- AKR1C2 (aldo-keto reductase family 1 member C2)
- AKR1C4 (aldo-keto reductase family 1 member C4)
- ALAS1 (5'-aminolevulinate synthase 1)
- ANGPTL4 (angiopoietin like 4)
- ARHGDIB (Rho GDP dissociation inhibitor beta)
- ARRDC3 (arrestin domain containing 3)
- ASPH (aspartate beta-hydroxylase)
- ATP6V1C1 (ATPase H+ transporting V1 subunit C1)
- BID (BH3 interacting domain death agonist)
- CAV2 (caveolin 2)
- CCDC74B (coiled-coil domain containing 74B)
- CDC7 (cell division cycle 7)
- CDKN1A (cyclin dependent kinase inhibitor 1A)
- CENPBD1P (CENPB DNA-binding domain containing 1, pseudogene)
- CENPM (centromere protein M)
- CEP43 (centrosomal protein 43)
- CHML (CHM like Rab escort protein)
- CHPF2 (chondroitin polymerizing factor 2)
- COA1 (cytochrome c oxidase assembly factor 1)
- CSTF3 (cleavage stimulation factor subunit 3)
- CTSB (cathepsin B)
- CXCL8 (C-X-C motif chemokine ligand 8)
- CYB5R1 (cytochrome b5 reductase 1)
- DNAJB4 (DnaJ heat shock protein family (Hsp40) member B4)
- DNAJB6 (DnaJ heat shock protein family (Hsp40) member B6)
- DPY19L3 (dpy-19 like C-mannosyltransferase 3)
- DUSP14 (dual specificity phosphatase 14)
- EBP (EBP cholestenol delta-isomerase)
- EGLN1 (egl-9 family hypoxia inducible factor 1)
- EIF5 (eukaryotic translation initiation factor 5)
- EMC3 (ER membrane protein complex subunit 3)
- ESRP1 (epithelial splicing regulatory protein 1)
- ETV1 (ETS variant transcription factor 1)
- FAS (Fas cell surface death receptor)
- FGFBP1 (fibroblast growth factor binding protein 1)
- FGFR1OP2 (FGFR1 oncogene partner 2)
- FGG (fibrinogen gamma chain)
- FNDC3B (fibronectin type III domain containing 3B)
- FTH1 (ferritin heavy chain 1)
- FTL (ferritin light chain)
- G6PD (glucose-6-phosphate dehydrogenase)
- GADD45B (growth arrest and DNA damage inducible beta)
- GCLC (glutamate-cysteine ligase catalytic subunit)
- GCLM (glutamate-cysteine ligase modifier subunit)
- GLA (galactosidase alpha)
- GLIPR1 (GLI pathogenesis related 1)
- GLS (glutaminase)
- GSPT1 (G1 to S phase transition 1)
- GTSE1 (G2 and S-phase expressed 1)
- H1-2 (H1.2 linker histone, cluster member)
- H4C15 (H4 clustered histone 15)
- HBEGF (heparin binding EGF like growth factor)
- HDLBP (high density lipoprotein binding protein)
- HNRNPD (heterogeneous nuclear ribonucleoprotein D)
- IFITM1 (interferon induced transmembrane protein 1)
- IGF2BP3 (insulin like growth factor 2 mRNA binding protein 3)
- IL33 (interleukin 33)
- INF2 (inverted formin 2)
- KIF20A (kinesin family member 20A)
- KIF2C (kinesin family member 2C)
- KYNU (kynureninase)
- L3HYPDH (trans-L-3-hydroxyproline dehydratase)
- LACC1 (laccase domain multifunctional purine nucleosidase 1)
- MAFG (MAF bZIP transcription factor G)
- MAP2 (microtubule associated protein 2)
- MARCKS (myristoylated alanine rich protein kinase C substrate)
- MEST (mesoderm specific transcript)
- MID1 (midline 1)
- MIMS1 (mitochondrial inner membrane structural 1)
- MKLN1 (muskelin 1)
- MPP7 (MAGUK p55 scaffold protein 7)
- MRS2 (magnesium transporter MRS2)
- N4BP2L2 (NEDD4 binding protein 2 like 2)
- NCF2 (neutrophil cytosolic factor 2)
- NFKBIZ (NFKB inhibitor zeta)
- NKAIN4 (sodium/potassium transporting ATPase interacting 4)
- NQO1 (NAD(P)H quinone dehydrogenase 1)
- NRG1 (neuregulin 1)
- NTN4 (netrin 4)
- PALS2 (protein associated with LIN7 2, MAGUK p55 family member)
- PBX1 (PBX homeobox 1)
- PCGF5 (polycomb group ring finger 5)
- PGD (phosphogluconate dehydrogenase)
- PHLDA1 (pleckstrin homology like domain family A member 1)
- PHLDB2 (pleckstrin homology like domain family B member 2)
- PIMREG (PICALM interacting mitotic regulator)
- PLOD2 (procollagen-lysine,2-oxoglutarate 5-dioxygenase 2)
- PLPP6 (phospholipid phosphatase 6)
- PPARD (peroxisome proliferator activated receptor delta)
- PPIF (peptidylprolyl isomerase F)
- PRIM1 (DNA primase subunit 1)
- PSMB9 (proteasome 20S subunit beta 9)
- PTGR1 (prostaglandin reductase 1)
- PTPRG (protein tyrosine phosphatase receptor type G)
- PXK (PX domain containing serine/threonine kinase like)
- RBMX (RNA binding motif protein X-linked)
- RDH10 (retinol dehydrogenase 10)
- RIT1 (Ras like without CAAX 1)
- RNASEH2A (ribonuclease H2 subunit A)
- RND3 (Rho family GTPase 3)
- RPS6KA5 (ribosomal protein S6 kinase A5)
- RPS6KB1 (ribosomal protein S6 kinase B1)
- SAR1B (secretion associated Ras related GTPase 1B)
- SCRT2 (scratch family transcriptional repressor 2)
- SEC14L1 (SEC14 like lipid binding 1)
- SERPINE1 (serpin family E member 1)
- SERTAD1 (SERTA domain containing 1)
- SHOC1 (shortage in chiasmata 1)
- SLC20A2 (solute carrier family 20 member 2)
- SLC26A2 (solute carrier family 26 member 2)
- SLC7A11 (solute carrier family 7 member 11)
- SOS1 (SOS Ras/Rac guanine nucleotide exchange factor 1)
- SOX2 (SRY-box transcription factor 2)
- SQSTM1 (sequestosome 1)
- SRSF7 (serine and arginine rich splicing factor 7)
- STC2 (stanniocalcin 2)
- SVBP (small vasohibin binding protein)
- TAGLN (transgelin)
- TCF19 (transcription factor 19)
- TFRC (transferrin receptor)
- TIA1 (TIA1 cytotoxic granule associated RNA binding protein)
- TK1 (thymidine kinase 1)
- TLK1 (tousled like kinase 1)
- TMEM248 (transmembrane protein 248)
- TNFRSF6B (TNF receptor superfamily member 6b)
- TP53INP1 (tumor protein p53 inducible nuclear protein 1)
- TPP2 (tripeptidyl peptidase 2)
- TRIM6 (tripartite motif containing 6)
- TRMT1 (tRNA methyltransferase 1)
- TTC14 (tetratricopeptide repeat domain 14)
- TUFT1 (tuftelin 1)
- TXNRD1 (thioredoxin reductase 1)
- UBAP2L (ubiquitin associated protein 2 like)
- UBFD1 (ubiquitin family domain containing 1)
- UNKL (unk like zinc finger)
- VCAN (versican)
- VIM (vimentin)
- WDR26 (WD repeat domain 26)
- WNT5A (Wnt family member 5A)
- WSB1 (WD repeat and SOCS box containing 1)
- ZBTB8A (zinc finger and BTB domain containing 8A)
- ZNF83 (zinc finger protein 83)
